# CENPA (centromere protein A)

Organism: Homo sapiens
Source: ChEA3 tissue library, skin
Content: genes co-expressed with the factor in samples of this tissue

Co-expressed genes (300):
CDCA8, SACK1D, UBE2C, KNL1, CEP55, SGO1, SHCBP1, CCNA2, NUSAP1, PRC1, HMMR, TPX2, CDCA2, CKAP2L, PBK, TOP2A, CIP2A, AURKA, NUF2, KIF2C, PSRC1, KIF4A, PLK1, OIP5, CKS1B,
PRR11, RACGAP1, CDC20, CKAP2, SGO2, KIF20B, KIF11, NEMP1, CDK1, CKS2, MZT1, GTSE1, NCAPH, CENPF, AURKB, MKI67, MIS18A, DEPDC1, SMC4, MAD2L1, DEK, CDCA3, SMC2, DUT, PLK4,
ANLN, CDCA5, RUMY2, NCAPG, NEK2, CENPI, CDCA7, MCMBP, CCNF, CCNB1, NCAPH2, HJURP, HMGB2, ECT2, ASF1B, KIF18B, TRIP13, CDCA4, ARHGAP11A, DEPDC1B, TCF19, TROAP, SPAG5, RRM2, IQGAP3,
C9orf40, WDR77, IFRD2, BORA, KIF14, POC1A, PDSS1, SKA1, RFC3, PGP, SUV39H1, NDC80, RUMY1, ELAVL1, RAD51AP1, STIL, NEIL3, TUBB, TACC3, COQ2, BUB1B, BUB1, ARL6IP1, LIN9, UBE2S,
RHNO1, MTFR2, DBF4, KIF20A, ZNF367, ERCC6L, NCAPG2, RAN, TFDP1, TMPO, TYMS, CENPH, JPT2, RAD51, GINS1, KIF23, MYBL2, DLGAP5, NDC1, KIFC1, KNSTRN, PAGR1, ASPM, MCM4, UBE2T,
MASTL, PKMYT1, RUMY4, ATAD2, MRGBP, FANCI, H2AX, FIGNL1, BUB3, SRSF9, CDC6, C4orf46, MELK, CDC25C, LBR, TUBA1C, MRS2, KIF15, ZWINT, CENPQ, CLSPN, BCL2L12, CCNB2, PTGES3, RPIA,
MCM8, SMC1A, SPC24, CDC45, NSD2, SPIN4, RAD54B, KIF18A, ARL6IP6, NSMCE4A, SAPCD2, SAC3D1, NUP107, ALYREF, SRSF1, HNRNPD, TRMT10A, KPNA2, PIMREG, RPA3, CSE1L, PAXX, ESPL1, DTYMK, PTMA,
FEN1, NCAPD2, XRCC3, HMGB1, CDKN3, MRTO4, GAR1, SKA3, RFWD3, TMPOP2, MND1, HAUS7, TEDC1, DSCC1, TUBA1B, HNRNPA1, CENPO, HSP90AA1, TK1, DDIAS, CDT1, JPT1, LSM5, HNRNPA3, ERH,
POLA2, ZBTB2, CENPE, LMNB2, FBL, NRGN, PPIH, SASS6, C5orf34, HASPIN, UHRF1, TIMELESS, PHF19, PRMT6, TUBB4B, EXOSC8, HNRNPL, RAD23B, KHDRBS1, RP11-564D11.3, FJX1, BOP1, BAZ1B, TAF4, RFC5,
SRSF2, PGAM5, TRIM36, HNRNPK, VRK1, H2AZ1, TDH, TOMM40, RECQL4, HNRNPR, HMGN2, FN3KRP, DCK, RP11-336N8.4, KIF22, DNMT1, MIX23, MTMR6, DHFRP1, BRCA2, DYNC2I2, QNG1, MYBL1, DHFR, G2E3,
ZBTB18, MCM6, RP1-152L7.8, CENPW, LMNB1, PTTG1, CTNNAL1, RCC1, CENPU, TTK, THAP10, OR5B21, YWHAH, PCLAF, KPNB1, ERI2, DTL, HNRNPA0, WRAP53, VBP1, CENPN, BRIP1, E2F7, RP11-130L8.3, ANAPC11,
BIRC5, DNA2, MCM10, TOMM22, CHTF18, CKAP5, PNN, STMN1, RP11-438E8.2, PA2G4, PIGW, SSRP1, NUCKS1, XXBAC-B476C20.11, MICOS10, ADISSP, CTCF, ZWILCH, GMNN, PUS7, CDC7, PARPBP, RFC4, HNRNPH3, RP11-848P1.7
